Organism: Homo sapiens
Source: Gene Ontology annotations
Aspect: molecular function
Evidence codes: IDA direct assay

Genes annotated directly (1):
- SLC7A11 (solute carrier family 7 member 11): enables, IDA PMID:35245456

GO term: L-kynurenine transmembrane transporter activity
Enables the transfer of L-kynurenine from one side of a membrane to the other.
Identifier: GO:0140926
Parent terms: is a L-amino acid transmembrane transporter activity
